HLF (HLF transcription factor, PAR bZIP family member)
Homo sapiens, ChEA3 tissue library, upper GI

Content: genes co-expressed with the factor in samples of this tissue

Co-expressed genes (300):
DAAM2, TMEM252, TNS1, CACNA1H, SYNPO2, ITGA7, JPH2, MYH11, NIBAN1, SORBS1, TLN1, CCDC69, RP11-41L14.1, CHRDL1, MYOC, PALLD, SOD3, FLNC, SVIL, AC013264.1, PRUNE2, CNN1, ANTXR2, FKBP5, MAOA,
PGM5, TACC1, ADCY5, RP11-114M1.3, LPP, GSN, GPX3, FLNA, RP11-47G11.2, NTN1, CSRP1, MYZAP, COL4A6, HSPB8, PLIN4, SFRP5, PRELP, NT5DC3, HCRTR1, TPM2, PYGB, FBXO32, KCNMA1, GXYLT1P3, IRAG1,
TAGLN, ITGA5, HMCN1, KANK2, HSPB7, PPP1CB, SMTN, PPP1R12B, ADARB1, C7, RPL7L1P9, ZBTB47, CCN5, AHNAK, TMEM47, NRP2, KLHL38, AOC3, LAMB2, CBX7, ATP10A, ZNF106, MAMDC2, CACNA1C, AQP1,
RP11-545A16.3, FNBP1, TNXB, CST5, LTBP1, TMTC1, KCNQ4, RP11-730A19.9, SYDE2, AC004945.1, CNTNAP3P2, RP13-36G14.3, ALDH1B1, RP11-541E12.1, NKD1, PIK3R1, CLIC4, ATP5PBP5, PTGS1, PKD1, SAMHD1, HSPG2, DES, DOCK11, AC004076.9,
ITGA1, RP11-379F4.1, CAVIN1, MBNL1, LOC100421166, DGKG, AC013461.1, TIMP3, ZBTB16, AMOTL1, EPHA7, EHBP1L1, ITPR1, PLN, RASD2, CASQ2, ASB5, COL8A2, MSRB3, RP11-958N24.1, SPEG, DMPK, KLF9, ADH1B, GABRA5,
GPR150, CPXM2, RBM17P2, MYLK, TENT5B, NACC2, FGL2, DMD, HIPK3, INPP5A, RASL12, EOGT, MICAL2, ESYT2, ARHGEF17, AF121897.4, KRT19P2, SORBS2, AQP7P4, ATP8A2P2, FHL1, COL12A1, PLEKHF1, ATL3, LONRF1,
KIF1C, LCN6, SPA17P1, HAPLN2, ATP1A2, WWTR1, RP11-266L9.6, IGSF9B, FYCO1, STON1, ASB2, AGL, SUN2, RP11-578F21.10, VWF, ITPKB, CALD1, GALNT15, MYO1C, RP11-438L7.3, IL6ST, AOX1, PAGE4, RP5-979D14.1, ZHX3,
SH3D19, DTNA, FP325317.1, SEBOX, C3, C4A, CADPS2, NCS1, TGIF2P1, CRIM1, CTD-2540L5.9, HSPA2, AC006538.4, SRF, CSPG4, SKI, LRP1, FBXO30, ITGB3, PIP5K1C, PDK4, CRISPLD2, HSPB3, ARHGAP10, PITPNM3,
MCAM, RP11-536P16.5, SUMO2P8, RGMA, AKIRIN1P1, TFE3, NFASC, PDE5A, ARRDC4, TPM1, UBE2CP3, TEAD1, AMELX, PCDHGA4, LTBP2, RP11-46A10.6, PPP1R12C, ATP2B4, AHNAK2, S1PR3, PBXIP1, GLUL, OXCT2P1, CILP, ACTN1,
PTPRS, MAP4, GPD1L, RP5-874C20.7, RP11-15E1.6, RASSF3, MFGE8, CTD-2010I16.1, MEIS3P2, SORT1, RP11-514P8.6, PARVA, SLMAP, PDE3A, RP5-1166A24.1, TSC22D3, AC130360.8, RP11-358D17.1, HTR2B, SHMT1P1, MRGPRD, FLYWCH1P1, RYR2, FBLN2, PTGIS,
ERRFI1, POM121L14P, MTURN, CYP4B1, CACNB2, CTB-133G6.1, AMOTL2, ABCC1, DSTN, NR1H2, SCARA5, CTC-370J7.1, GJA1, PGR, NDUFAF4P4, RHOB, KCND3, DUSP3, RP11-1212A22.1, MEDAG, TXNIP, RNF148, VCL, SGMS2, AL137164.1,
TNS2, NRXN3, SLC27A6, GAS6, JCAD, RP11-115P21.1, CDH23, MED13L, RP11-263C24.3, OR52I1, PDLIM3, SEMA3G, NBL1, SLC7A5P2, RBPMS, TLR9, KITLG, CALCOCO1, PCDHGA12, BPIFA2, ANGPTL7, MACF1, PDZRN3, TGFBR2, SAMD4A
